BCL11A (BCL11 transcription factor A) (part 3 of 3)
Homo sapiens, TFLink, small- and large-scale evidence

Targets, continued:
RBL1, RBL2, RBM10, RBM12, RBM12B, RBM14, RBM15, RBM15B, RBM17, RBM18, RBM20, RBM23, RBM25, RBM26, RBM27, RBM28, RBM33, RBM34, RBM38, RBM39, RBM4, RBM42, RBM43, RBM45, RBM47,
RBM4B, RBM6, RBM7, RBM8A, RBMX, RBP5, RBPJ, RBPMS, RBSN, RBX1, RC3H1, RC3H2, RCAN1, RCBTB2, RCC1, RCC1L, RCC2, RCCD1, RCE1, RCHY1, RCL1, RCN1, RCN2, RCOR1, RCOR2,
RCOR3, RCSD1, RDH10, RDX, REC8, RECQL, RECQL4, REEP2, REEP3, REEP4, REEP5, REEP6, REL, RELA, RELB, RELCH, RELL2, RELN, RELT, REM2, REN, REPIN1, REPS1, REPS2, RER1,
RERE, RESF1, REST, RETREG1, RETREG2, RETREG3, RETSAT, REV1, REV3L, REXO1, REXO2, REXO4, REXO5, RFC1, RFC2, RFC5, RFESD, RFFL, RFK, RFLNA, RFNG, RFPL2, RFT1, RFTN1, RFTN2,
RFX1, RFX3, RFX4, RFX5, RFX6, RFX7, RFXANK, RGCC, RGL1, RGL2, RGL4, RGP1, RGPD8, RGS1, RGS10, RGS12, RGS14, RGS16, RGS17, RGS19, RGS2, RGS20, RGS22, RGS3, RGS5,
RGS6, RGS7, RGS9, RGS9BP, RHBDD1, RHBDD2, RHBDD3, RHBDF1, RHBDF2, RHBDL1, RHBDL3, RHCE, RHEB, RHEBL1, RHEX, RHNO1, RHOA, RHOB, RHOBTB2, RHOBTB3, RHOC, RHOF, RHOG, RHOH, RHOQ,
RHOT1, RHOT2, RHPN1, RIBC1, RIC1, RIC3, RIC8A, RIC8B, RICTOR, RIF1, RILP, RILPL1, RILPL2, RIMBP2, RIMBP3, RIMOC1, RIMS2, RIMS4, RIN1, RIN2, RIN3, RING1, RINT1, RIOK2, RIOK3,
RIOX1, RIOX2, RIPK1, RIPK2, RIPOR1, RIPOR2, RIPPLY1, RIT1, RITA1, RLF, RLIG1, RLIM, RMC1, RMDN1, RMDN2, RMDN3, RMI1, RMI2, RMND1, RMND5B, RMP64, RNASE1, RNASE4, RNASE6, RNASEH1,
RNASEH2A, RNASEH2B, RNASEH2C, RNASEK, RNASEK-C17orf49, RNASET2, RND1, RND2, RND3, RNF10, RNF103, RNF11, RNF113A, RNF114, RNF115, RNF121, RNF122, RNF123, RNF126, RNF13, RNF130, RNF135, RNF138, RNF139, RNF141,
RNF144A, RNF145, RNF146, RNF149, RNF151, RNF157, RNF166, RNF167, RNF168, RNF170, RNF181, RNF187, RNF19A, RNF19B, RNF2, RNF207, RNF212, RNF213, RNF214, RNF215, RNF216, RNF217, RNF220, RNF224, RNF225,
RNF24, RNF31, RNF32, RNF34, RNF38, RNF40, RNF41, RNF43, RNF44, RNF5, RNF6, RNF7, RNF8, RNFT1, RNGTT, RNH1, RNPC3, RNPEP, RNPEPL1, RNPS1, RO60, ROCK1, ROCK2, ROGDI, ROM1,
ROMO1, ROR1, ROR2, RORA, RORC, RP2, RP9, RPA1, RPA3, RPAIN, RPAP2, RPAP3, RPGR, RPGRIP1, RPH3AL, RPIA, RPL10, RPL10A, RPL12, RPL13, RPL13A, RPL17, RPL17-C18orf32, RPL18, RPL19,
RPL21, RPL22, RPL22L1, RPL23, RPL23A, RPL24, RPL26, RPL26L1, RPL27, RPL27A, RPL28, RPL29, RPL3, RPL31, RPL35, RPL35A, RPL36, RPL36A, RPL36A-HNRNPH2, RPL36AL, RPL37, RPL38, RPL39, RPL39L, RPL3L,
RPL5, RPL6, RPL7, RPL7A, RPL7L1, RPL8, RPL9, RPLP0, RPLP2, RPN2, RPP14, RPP38, RPP40, RPRD1A, RPRD1B, RPRM, RPS10, RPS10-NUDT3, RPS11, RPS12, RPS13, RPS14, RPS15, RPS15A, RPS16,
RPS17, RPS18, RPS19, RPS19BP1, RPS2, RPS20, RPS21, RPS24, RPS26, RPS27, RPS27L, RPS28, RPS29, RPS3A, RPS4X, RPS5, RPS6, RPS6KA1, RPS6KA2, RPS6KA3, RPS6KA4, RPS6KA5, RPS6KA6, RPS6KB1, RPS6KB2,
RPS7, RPS8, RPS9, RPSA, RPTOR, RPUSD1, RPUSD2, RPUSD3, RPUSD4, RRAD, RRAGA, RRAGB, RRAGC, RRAGD, RRAS, RRAS2, RRBP1, RRM2, RRM2B, RRN3, RRP1, RRP12, RRP15, RRP1B, RRP8,
RRP9, RRS1, RSAD1, RSAD2, RSBN1, RSBN1L, RSL24D1, RSPH1, RSPH14, RSPH3, RSPO2, RSPO4, RSPRY1, RSRC1, RSRC2, RSRP1, RSU1, RTCA, RTCB, RTEL1, RTEL1-TNFRSF6B, RTF1, RTF2, RTKN, RTL10,
RTL8A, RTL8B, RTL8C, RTN4, RTN4IP1, RTN4RL2, RTP4, RTP5, RTRAF, RTTN, RUBCN, RUBCNL, RUFY1, RUFY2, RUFY3, RUFY4, RUNDC3A, RUNX1, RUNX1T1, RUNX3, RUSC1, RUSC2, RUSF1, RUVBL2, RWDD1,
RWDD2A, RWDD2B, RWDD3, RXFP4, RXRA, RXRB, RXYLT1, RYBP, RYK, RYR1, RYR2, RYR3, S100A1, S100A10, S100A11, S100A13, S100A2, S100A6, S100A7A, S100PBP, S1PR1, S1PR2, S1PR3, S1PR5, SAAL1,
SAC3D1, SACK1A, SACK1D, SACK1E, SACK1F, SACK1G, SACK1H, SACM1L, SAE1, SAFB, SAFB2, SALL2, SAMD10, SAMD11, SAMD14, SAMD15, SAMD3, SAMD4A, SAMD4B, SAMD5, SAMD9, SAMHD1, SAMM50, SAMSN1, SANBR,
SAP130, SAP18, SAP30, SAP30BP, SAP30L, SAPCD2, SAR1A, SAR1B, SARAF, SARNP, SARS1, SARS2, SART1, SART3, SASH1, SASS6, SAT1, SAT2, SATB1, SATB2, SATL1, SAV1, SAXO1, SAXO2, SAXO5,
SAYSD1, SBDS, SBF1, SBK1, SBNO1, SBNO2, SC5D, SCAF1, SCAF11, SCAF4, SCAF8, SCAI, SCAMP1, SCAMP3, SCAMP4, SCAMP5, SCAND1, SCAND3, SCAP, SCARB1, SCARB2, SCARF1, SCARF2, SCD, SCEL,
SCFD1, SCGB2B2, SCIMP, SCLT1, SCLY, SCMH1, SCML1, SCML2, SCML4, SCN1B, SCN2A, SCN4A, SCN5A, SCNM1, SCNN1A, SCNN1G, SCO1, SCO2, SCOC, SCP2, SCRG1, SCRIB, SCRN2, SCRN3, SCRT1,
SCRT2, SCT, SCUBE1, SCX, SCYL1, SCYL2, SCYL3, SDAD1, SDC1, SDC3, SDCBP, SDCCAG8, SDE2, SDF2L1, SDF4, SDHA, SDHAF1, SDHAF2, SDHAF4, SDHB, SDHD, SDK1, SDK2, SDR39U1, SDS,
SDSL, SEC11A, SEC11C, SEC13, SEC14L1, SEC14L2, SEC14L4, SEC16A, SEC22B, SEC22C, SEC23B, SEC23IP, SEC24A, SEC24B, SEC31A, SEC31B, SEC61A1, SEC61A2, SEC61B, SEC62, SEC63, SECISBP2, SECISBP2L, SECTM1, SEH1L,
SEL1L, SELENBP1, SELENOF, SELENOH, SELENOI, SELENOM, SELENOO, SELENOP, SELENOS, SELENOT, SELENOW, SELPLG, SEM1, SEMA3B, SEMA3C, SEMA3E, SEMA3F, SEMA4A, SEMA4B, SEMA4C, SEMA4D, SEMA4F, SEMA4G, SEMA6A, SEMA6C,
SEMA7A, SENP1, SENP5, SENP6, SENP7, SENP8, SEPHS1, SEPSECS, SEPTIN1, SEPTIN10, SEPTIN11, SEPTIN2, SEPTIN4, SEPTIN7, SEPTIN8, SEPTIN9, SERAC1, SERBP1, SERF2, SERGEF, SERINC4, SERINC5, SERP1, SERPINB8, SERPINB9,
SERPINE1, SERPING1, SERPINH1, SERPINI1, SERTAD2, SERTAD3, SERTAD4, SESN1, SESN3, SESTD1, SET, SETBP1, SETD1A, SETD1B, SETD2, SETD3, SETD5, SETD6, SETD9, SETDB1, SETDB2, SETX, SEZ6, SEZ6L2, SF1,
SF3A2, SF3A3, SF3B2, SF3B3, SF3B4, SF3B5, SF3B6, SFI1, SFMBT1, SFR1, SFRP1, SFRP2, SFRP5, SFT2D1, SFT2D2, SFT2D3, SFTA2, SFTPB, SFXN2, SFXN3, SFXN4, SFXN5, SGCA, SGK1, SGK3,
SGMS1, SGMS2, SGO1, SGO2, SGPL1, SGPP1, SGPP2, SGSH, SGSM1, SGSM3, SGTA, SGTB, SH2B1, SH2B3, SH2D2A, SH2D3A, SH2D3C, SH2D4B, SH2D6, SH2D7, SH3BGR, SH3BGRL3, SH3BP1, SH3BP2, SH3BP4,
SH3BP5, SH3BP5L, SH3GL1, SH3GLB1, SH3GLB2, SH3KBP1, SH3PXD2A, SH3PXD2B, SH3RF1, SH3RF3, SH3TC1, SHANK1, SHANK3, SHARPIN, SHBG, SHC1, SHC4, SHCBP1L, SHE, SHF, SHFL, SHISA4, SHISA5, SHISA6, SHISA7,
SHISA8, SHISAL2A, SHLD1, SHLD2, SHMT1, SHOC2, SHOX2, SHPK, SHPRH, SHQ1, SHROOM1, SIAH1, SIAH2, SIDT1, SIDT2, SIGLEC10, SIGLECL1, SIGMAR1, SIK2, SIK3, SIKE1, SIL1, SIM1, SIM2, SIN3A,
SIN3B, SINHCAF, SIPA1, SIPA1L1, SIPA1L3, SIRAL2, SIRPA, SIRPB2, SIRT1, SIRT4, SIRT5, SIRT7, SIVA1, SIX5, SKA1, SKA2, SKA3, SKAP2, SKI, SKIC2, SKIC3, SKIC8, SKIDA1, SKIL, SLA,
SLAIN1, SLAIN2, SLAMF1, SLAMF7, SLAMF8, SLBP, SLC10A2, SLC10A3, SLC10A4, SLC10A7, SLC11A2, SLC12A1, SLC12A2, SLC12A8, SLC14A1, SLC15A1, SLC15A3, SLC15A4, SLC16A1, SLC16A11, SLC16A13, SLC16A2, SLC16A3, SLC16A6, SLC16A7,
SLC17A5, SLC17A7, SLC17A9, SLC18B1, SLC1A1, SLC1A3, SLC1A4, SLC1A5, SLC20A1, SLC20A2, SLC22A15, SLC22A23, SLC22A4, SLC24A1, SLC24A3, SLC25A1, SLC25A10, SLC25A11, SLC25A12, SLC25A13, SLC25A15, SLC25A16, SLC25A19, SLC25A20, SLC25A23,
SLC25A25, SLC25A26, SLC25A28, SLC25A29, SLC25A33, SLC25A35, SLC25A36, SLC25A37, SLC25A38, SLC25A39, SLC25A4, SLC25A40, SLC25A42, SLC25A45, SLC25A46, SLC25A5, SLC25A51, SLC25A6, SLC26A11, SLC26A2, SLC26A5, SLC26A6, SLC27A1, SLC27A2, SLC27A5,
SLC28A1, SLC29A1, SLC2A1, SLC2A13, SLC2A4, SLC2A4RG, SLC2A5, SLC2A6, SLC2A8, SLC30A1, SLC30A10, SLC30A6, SLC30A7, SLC31A1, SLC32A1, SLC33A1, SLC33A2, SLC34A1, SLC35A1, SLC35A3, SLC35A4, SLC35B1, SLC35B2, SLC35B3, SLC35B4,
SLC35C1, SLC35D1, SLC35D2, SLC35D4, SLC35E1, SLC35E2A, SLC35E4, SLC35F1, SLC35F2, SLC35F3, SLC35F5, SLC35H1, SLC36A1, SLC36A4, SLC37A2, SLC37A3, SLC38A10, SLC38A12, SLC38A2, SLC38A5, SLC38A6, SLC38A9, SLC39A10, SLC39A11, SLC39A13,
SLC39A14, SLC39A3, SLC39A4, SLC39A6, SLC39A7, SLC39A8, SLC39A9, SLC3A2, SLC40A1, SLC41A1, SLC41A2, SLC41A3, SLC43A1, SLC43A2, SLC44A1, SLC44A2, SLC45A1, SLC45A4, SLC46A1, SLC46A3, SLC48A1, SLC49A3, SLC49A4, SLC4A1, SLC4A1AP,
SLC4A4, SLC4A5, SLC4A7, SLC50A1, SLC51A, SLC52A2, SLC5A2, SLC5A3, SLC60A1, SLC60A2, SLC61A1, SLC66A1, SLC66A2, SLC67A1, SLC67A2, SLC68A1, SLC6A11, SLC6A12, SLC6A16, SLC6A19, SLC6A4, SLC6A6, SLC71A1, SLC75A1, SLC7A1,
SLC7A10, SLC7A11, SLC7A2, SLC7A4, SLC7A6, SLC7A6OS, SLC7A7, SLC7A8, SLC8A2, SLC8B1, SLC9A1, SLC9A2, SLC9A5, SLC9A6, SLC9A7, SLC9A8, SLC9A9, SLC9B1, SLC9D1, SLCO2A1, SLCO2B1, SLCO3A1, SLCO4C1, SLF1, SLF2,
SLFN11, SLFN12, SLFN12L, SLFN13, SLFN5, SLIRP, SLIRP-OT1, SLITRK4, SLK, SLMAP, SLTM, SLU7, SLX4, SLX4IP, SLX9, SMAD1, SMAD2, SMAD3, SMAD5, SMAD6, SMAD7, SMAP1, SMAP2, SMARCA2, SMARCA4,
SMARCAD1, SMARCAL1, SMARCC1, SMARCC2, SMARCD2, SMARCD3, SMC2, SMC3, SMC4, SMC5, SMCHD1, SMCR8, SMDT1, SMG1, SMG5, SMG6, SMG7, SMG8, SMG9, SMIM1, SMIM10, SMIM10L1, SMIM12, SMIM13, SMIM14,
SMIM15, SMIM19, SMIM20, SMIM26, SMIM29, SMIM36, SMIM5, SMIM7, SMIM8, SMKR1, SMPD1, SMPD2, SMPD3, SMPD4, SMR3A, SMS, SMTN, SMU1, SMURF1, SMURF2, SMYD2, SMYD3, SMYD4, SNAI1, SNAI2,
SNAI3, SNAP23, SNAP25, SNAP29, SNAP47, SNAPC2, SNAPC3, SNAPC4, SNAPC5, SNCAIP, SNCB, SNCG, SND1, SNED1, SNN, SNRNP200, SNRNP25, SNRNP35, SNRNP40, SNRNP70, SNRPA, SNRPA1, SNRPB2, SNRPC, SNRPD1,
SNRPD2, SNRPD3, SNRPE, SNRPG, SNTB2, SNU13, SNUPN, SNX1, SNX10, SNX11, SNX12, SNX14, SNX15, SNX16, SNX17, SNX18, SNX19, SNX2, SNX20, SNX22, SNX24, SNX25, SNX3, SNX30, SNX32,
SNX4, SNX5, SNX8, SNX9, SOAT1, SOCS1, SOCS2, SOCS3, SOCS4, SOCS5, SOCS7, SOD1, SOD2, SON, SORBS1, SORBS2, SORBS3, SORCS1, SORL1, SORT1, SOS1, SOS2, SOWAHC, SOX1, SOX12,
SOX18, SOX5, SOX6, SOX7, SOX8, SP1, SP100, SP110, SP140, SP4, SP5, SPACA3, SPACA6, SPAG1, SPAG16, SPAG4, SPAG5, SPAG7, SPAG8, SPAG9, SPART, SPAST, SPATA1, SPATA12, SPATA17,
SPATA2, SPATA20, SPATA2L, SPATA32, SPATA33, SPATA4, SPATC1, SPATS2, SPATS2L, SPC25, SPCS1, SPDYC, SPECC1, SPECC1L, SPEM1, SPEN, SPESP1, SPG11, SPG21, SPG7, SPHK1, SPHK2, SPI1, SPIB, SPICE1,
SPIDR, SPIN1, SPIN2B, SPIN3, SPIN4, SPINDOC, SPINK4, SPINT1, SPIRE1, SPIRE2, SPMIP4, SPMIP8, SPN, SPNS1, SPNS2, SPOCK3, SPON2, SPOP, SPPL2A, SPPL2B, SPPL3, SPR, SPRED1, SPRED2, SPRED3,
SPRY1, SPRY2, SPRYD3, SPRYD7, SPSB2, SPSB3, SPSB4, SPTAN1, SPTB, SPTBN1, SPTBN4, SPTBN5, SPTLC1, SPTLC2, SPTY2D1, SQLE, SQSTM1, SRA1, SRBD1, SRCAP, SRCIN1, SRD5A1, SRD5A3, SREBF1, SREBF2,
SREK1IP1, SRF, SRFBP1, SRGAP1, SRGAP2, SRGAP3, SRGN, SRI, SRM, SRMS, SRP14, SRP68, SRP9, SRPK1, SRPK2, SRR, SRRD, SRRM1, SRRM2, SRRM3, SRRM5, SRRT, SRSF10, SRSF11, SRSF2,
SRSF3, SRSF4, SRSF5, SRSF6, SRSF7, SRSF9, SRXN1, SS18, SS18L1, SS18L2, SSB, SSBP1, SSBP2, SSBP3, SSBP4, SSC4D, SSC5D, SSH1, SSH2, SSH3, SSNA1, SSR1, SSR3, SSR4, SSRP1,
SSTR2, SSU72, ST18, ST20, ST3GAL1, ST3GAL2, ST3GAL3, ST3GAL5, ST3GAL6, ST6GAL1, ST6GALNAC2, ST6GALNAC3, ST6GALNAC4, ST6GALNAC6, ST7, ST7L, ST8SIA1, ST8SIA4, ST8SIA6, STAG1, STAG2, STAG3, STAM, STAM2, STAMBPL1,
STAP1, STAP2, STAR, STARD10, STARD3NL, STARD4, STARD5, STARD7, STARD8, STARD9, STAT1, STAT2, STAT3, STAT4, STAT6, STAU1, STAU2, STC2, STEAP1, STEAP3, STIM1, STIM2, STIP1, STK10, STK11,
STK11IP, STK16, STK17B, STK25, STK3, STK32C, STK33, STK35, STK36, STK38L, STK4, STK40, STKLD1, STMN1, STMN3, STMP1, STN1, STOML1, STOML2, STON2, STPG1, STPG2, STPG3, STRA6, STRADA,
STRADB, STRAP, STRBP, STRIP1, STRIP2, STRN, STRN3, STRN4, STT3A, STT3B, STUB1, STUM, STX10, STX11, STX12, STX16, STX16-NPEPL1, STX17, STX18, STX1B, STX2, STX3, STX5, STX6, STX8,
STXBP1, STXBP2, STXBP3, STXBP4, STXBP5, STXBP5L, STYK1, STYX, STYXL1, SUB1, SUCLA2, SUCLG2, SUCNR1, SUCO, SUDS3, SUGCT, SUGP1, SUGT1, SULF2, SULT1C4, SULT2B1, SULT4A1, SULT6B1, SUMF1, SUMF2,
SUMO2, SUN1, SUN2, SUOX, SUPT16H, SUPT20H, SUPT3H, SUPT4H1, SUPT5H, SUPT7L, SUPV3L1, SURF2, SURF4, SUSD1, SUSD3, SUSD4, SUV39H1, SUV39H2, SVBP, SVIP, SVOPL, SWAP70, SWI5, SYAP1, SYCE1L,
SYCE2, SYCP2, SYCP2L, SYDE2, SYF2, SYK, SYMPK, SYN1, SYN3, SYNC, SYNCRIP, SYNDIG1L, SYNE1, SYNE2, SYNE4, SYNGAP1, SYNGR1, SYNGR2, SYNGR3, SYNGR4, SYNJ1, SYNPO2, SYNRG, SYP, SYPL1,
SYT11, SYT12, SYT14, SYT17, SYT5, SYT7, SYT8, SYTL1, SYTL3, SYTL4, SYVN1, SZRD1, SZT2, TAB1, TAB2, TAB3, TACC1, TACC2, TACC3, TACO1, TACR1, TACR2, TACSTD2, TADA1, TADA2B,
TADA3, TAF11, TAF12, TAF13, TAF1B, TAF1D, TAF2, TAF3, TAF4, TAF5, TAF5L, TAF6, TAF6L, TAF7, TAF8, TAF9, TAFA2, TAFA3, TAFAZZIN, TAGLN, TAGLN2, TAL1, TALDO1, TAMALIN, TAMM41,
TANC1, TANGO2, TANGO6, TANK, TAOK1, TAOK2, TAOK3, TAP1, TAP2, TAPBP, TAPBPL, TARDBP, TARS1, TARS2, TAS1R1, TAS1R3, TAS2R14, TASL, TASOR, TASOR2, TATDN1, TATDN2, TATDN3, TAX1BP1, TBC1D1,
TBC1D10A, TBC1D10B, TBC1D10C, TBC1D12, TBC1D13, TBC1D14, TBC1D15, TBC1D16, TBC1D17, TBC1D19, TBC1D22A, TBC1D23, TBC1D24, TBC1D2B, TBC1D30, TBC1D31, TBC1D32, TBC1D4, TBC1D5, TBC1D7, TBC1D8, TBC1D9, TBC1D9B, TBCC, TBCCD1,
TBCD, TBCE, TBCEL, TBCK, TBK1, TBKBP1, TBL1X, TBL1XR1, TBL3, TBP, TBPL1, TBX3, TBX6, TBXA2R, TCAF1, TCAIM, TCAP, TCEA1, TCEA2, TCEA3, TCEAL1, TCERG1, TCERG1L, TCF12, TCF20,
TCF24, TCF25, TCF3, TCF4, TCF7, TCF7L1, TCFL5, TCIRG1, TCN2, TCP1, TCP11L1, TCP11L2, TCTA, TCTN1, TDG, TDP2, TDRD10, TDRD3, TDRD7, TDRD9, TEAD3, TEAD4, TEC, TECPR1, TECPR2,
TECR, TEDC1, TEDC2, TEF, TEFM, TEN1, TENT4A, TENT4B, TENT5A, TENT5B, TEPSIN, TERF1, TERF2, TERF2IP, TESC, TESK2, TESMIN, TESPA1, TET1, TET2, TET3, TEX10, TEX101, TEX14, TEX2,
TEX22, TEX261, TEX264, TEX38, TEX56P, TEX9, TFAM, TFAP2A, TFAP4, TFB1M, TFB2M, TFCP2, TFDP1, TFDP2, TFE3, TFEB, TFEC, TFF1, TFG, TFIP11, TFPT, TFR2, TFRC, TG, TGFB1,
TGFBR1, TGFBR2, TGFBR3, TGFBR3L, TGIF1, TGIF2, TGIF2-RAB5IF, TGM1, TGM2, TGM5, TGM6, TGM7, TGOLN2, TGS1, THADA, THAP1, THAP10, THAP12, THAP2, THAP3, THAP4, THAP5, THAP6, THAP7, THAP8,
THAP9, THBS1, THBS3, THBS4, THEM4, THEM6, THG1L, THNSL1, THOC1, THOC2, THOC5, THOC7, THPO, THRA, THRAP3, THRB, THSD4, THSD8, THTPA, THUMPD1, THUMPD2, THUMPD3, THYN1, TIA1, TIAL1,
TIAM1, TICAM1, TICAM2, TIE1, TIFA, TIGAR, TIGD1, TIGD2, TIGD3, TIGD4, TIGD5, TIGD6, TIGD7, TIGIT, TIMCC, TIMELESS, TIMM10, TIMM13, TIMM17A, TIMM22, TIMM44, TIMM50, TIMMDC1, TIMP1, TINCR,
TINF2, TIPARP, TIPE1, TIPIN, TIPRL, TIRAP, TJAP1, TJP1, TJP2, TJP3, TK1, TK2, TKFC, TKT, TLCD1, TLCD3B, TLCD4, TLCD4-RWDD3, TLDC2, TLE1, TLE3, TLE4, TLE5, TLE6, TLK1,
TLK2, TLL2, TLN1, TLN2, TLNRD1, TLR1, TLR4, TLR5, TLR6, TM2D1, TM2D2, TM2D3, TM6SF1, TM7SF2, TM7SF3, TM9SF1, TM9SF3, TM9SF4, TMA16, TMA7, TMBIM1, TMBIM4, TMBIM6, TMC6, TMC8,
TMCC1, TMCC2, TMCO1, TMCO4, TMCO6, TMED1, TMED10, TMED3, TMED4, TMED5, TMED7, TMED9, TMEFF1, TMEM101, TMEM106A, TMEM106B, TMEM107, TMEM108, TMEM11, TMEM116, TMEM120A, TMEM120B, TMEM121B, TMEM123, TMEM126A,
TMEM127, TMEM128, TMEM129, TMEM130, TMEM131, TMEM131L, TMEM132B, TMEM132C, TMEM132D, TMEM134, TMEM135, TMEM138, TMEM140, TMEM141, TMEM143, TMEM147, TMEM14B, TMEM14C, TMEM150A, TMEM151B, TMEM156, TMEM160, TMEM163, TMEM164, TMEM167A,
TMEM167B, TMEM168, TMEM169, TMEM17, TMEM170A, TMEM170B, TMEM171, TMEM175, TMEM177, TMEM178B, TMEM179, TMEM179B, TMEM18, TMEM181, TMEM182, TMEM183A, TMEM184A, TMEM186, TMEM187, TMEM192, TMEM198, TMEM200B, TMEM201, TMEM203, TMEM204,
TMEM208, TMEM209, TMEM216, TMEM217, TMEM222, TMEM223, TMEM229B, TMEM230, TMEM231, TMEM232, TMEM237, TMEM238, TMEM240, TMEM242, TMEM243, TMEM247, TMEM248, TMEM25, TMEM250, TMEM253, TMEM254, TMEM255A, TMEM256, TMEM256-PLSCR3, TMEM259,
TMEM260, TMEM263, TMEM266, TMEM267, TMEM268, TMEM273, TMEM37, TMEM38A, TMEM39A, TMEM41A, TMEM41B, TMEM42, TMEM43, TMEM44, TMEM45B, TMEM50A, TMEM50B, TMEM53, TMEM59L, TMEM60, TMEM62, TMEM63A, TMEM63B, TMEM63C, TMEM64,
TMEM68, TMEM69, TMEM70, TMEM79, TMEM80, TMEM86A, TMEM86B, TMEM87A, TMEM8B, TMEM9, TMEM91, TMEM97, TMEM9B, TMLHE, TMOD1, TMOD3, TMPO, TMPPE, TMPRSS7, TMSB10, TMSB4X, TMT1A, TMTC2, TMTC3, TMTC4,
TMUB1, TMUB2, TMX2, TMX3, TMX4, TNC, TNF, TNFAIP1, TNFAIP2, TNFAIP3, TNFAIP8, TNFRSF10A, TNFRSF10B, TNFRSF11A, TNFRSF12A, TNFRSF13B, TNFRSF13C, TNFRSF14, TNFRSF17, TNFRSF19, TNFRSF1A, TNFRSF1B, TNFRSF21, TNFRSF4, TNFRSF6B,
TNFRSF8, TNFRSF9, TNFSF13, TNFSF13B, TNFSF14, TNFSF15, TNFSF4, TNFSF9, TNIK, TNIP1, TNIP2, TNK2, TNKS, TNKS2, TNNI2, TNNI3, TNPO1, TNPO3, TNRC18, TNRC6A, TNRC6C, TNS1, TNS2, TNS3, TNS4,
TOB1, TOB2, TOE1, TOGARAM1, TOLLIP, TOM1, TOM1L2, TOMM20, TOMM20L, TOMM22, TOMM40, TOMM5, TOMM6, TONSL, TOP1, TOP1MT, TOP2B, TOP3A, TOP3B, TOPBP1, TOR1A, TOR1AIP1, TOR1B, TOR3A, TOR4A,
TOX, TOX2, TP53, TP53BP2, TP53I13, TP53I3, TP53INP1, TP53INP2, TP53TG5, TP63, TP73, TPD52L2, TPGS1, TPI1, TPM1, TPM3, TPM4, TPMT, TPP1, TPP2, TPPP2, TPPP3, TPR, TPRA1, TPRKB,
TPRN, TPRX1, TPSG1, TRA2A, TRA2B, TRABD, TRABD2A, TRABD2B, TRAF1, TRAF2, TRAF3, TRAF3IP3, TRAF4, TRAF6, TRAF7, TRAFD1, TRAJ10, TRAJ11, TRAJ12, TRAJ22, TRAJ25, TRAJ26, TRAJ27, TRAJ28, TRAJ31,
TRAJ32, TRAJ33, TRAJ34, TRAJ35, TRAJ37, TRAJ45, TRAJ46, TRAJ47, TRAJ48, TRAJ49, TRAJ50, TRAJ52, TRAJ6, TRAJ7, TRAK1, TRAK2, TRAM1, TRAM2, TRAP1, TRAPPC1, TRAPPC10, TRAPPC12, TRAPPC14, TRAPPC2, TRAPPC2B,
TRAPPC2L, TRAPPC3, TRAPPC5, TRAPPC6A, TRAPPC6B, TRAPPC8, TRAPPC9, TRBJ2-1, TRBJ2-2, TRBJ2-2P, TRBJ2-3, TRBJ2-4, TRBJ2-5, TRBJ2-6, TRBJ2-7, TRDJ1, TRDJ3, TRDMT1, TREM1, TREML2, TRERF1, TREX1, TREX2, TRIAP1, TRIB1,
TRIB3, TRIM10, TRIM11, TRIM13, TRIM14, TRIM15, TRIM17, TRIM24, TRIM25, TRIM26, TRIM27, TRIM29, TRIM3, TRIM31, TRIM32, TRIM33, TRIM34, TRIM35, TRIM36, TRIM37, TRIM38, TRIM39, TRIM4, TRIM41, TRIM45,
TRIM46, TRIM47, TRIM52, TRIM6, TRIM6-TRIM34, TRIM62, TRIM65, TRIM66, TRIM67, TRIM69, TRIM7, TRIM71, TRIM8, TRIO, TRIOBP, TRIP10, TRIP12, TRIP13, TRIP4, TRIP6, TRIR, TRIT1, TRMT1, TRMT10B, TRMT10C,
TRMT112, TRMT13, TRMT1L, TRMT2A, TRMT44, TRMT5, TRMT6, TRMT61A, TRMT61B, TRMU, TRNAU1AP, TRNP1, TRNT1, TROAP, TRPC4, TRPC4AP, TRPM2, TRPM4, TRPM7, TRPV2, TRPV3, TRUB1, TRUB2, TSACC, TSC1,
TSC22D1, TSC22D2, TSC22D3, TSC22D4, TSEN15, TSEN34, TSEN54, TSFM, TSG101, TSGA10, TSHZ1, TSHZ3, TSKU, TSLIG1, TSLIG2, TSLIG3A, TSLIG3B, TSLIG3C, TSN, TSNARE1, TSNAX, TSNAX-DISC1, TSPAN1, TSPAN10, TSPAN12,
TSPAN13, TSPAN14, TSPAN16, TSPAN18, TSPAN3, TSPAN31, TSPAN32, TSPAN33, TSPAN4, TSPAN7, TSPAN9, TSPO, TSPOAP1, TSPYL1, TSPYL4, TSR1, TSR3, TSSC4, TSSK3, TSSK6, TST, TSTD1, TSTD2, TSTD3P, TTBK1,
TTC13, TTC14, TTC16, TTC19, TTC21A, TTC21B, TTC23, TTC23L, TTC3, TTC31, TTC32, TTC33, TTC38, TTC39A, TTC39B, TTC39C, TTC5, TTC7A, TTC7B, TTC8, TTC9, TTC9C, TTF2, TTI1, TTI2,
TTK, TTL, TTLL10, TTLL11, TTLL12, TTLL3, TTLL4, TTLL6, TTLL9, TTPAL, TTYH2, TTYH3, TUBA1B, TUBA1C, TUBA4A, TUBA4B, TUBA8, TUBB, TUBB2A, TUBB4B, TUBD1, TUBG1, TUBG2, TUBGCP3, TUBGCP4,
TUBGCP5, TUBGCP6, TULP3, TULP4, TUNAR, TUSC1, TUSC2, TUT1, TUT4, TUT7, TVP23A, TVP23B, TWF1, TWF2, TWNK, TXK, TXLNA, TXLNB, TXN, TXN2, TXNDC11, TXNDC12, TXNDC15, TXNDC16, TXNDC17,
TXNDC2, TXNDC5, TXNDC9, TXNIP, TXNL1, TXNL4A, TXNRD1, TXNRD2, TXNRD3, TYK2, TYMP, TYMS, TYR, TYRO3, TYROBP, TYSND1, TYW1B, TYW2, TYW3, TYW5, U2AF2, U2SURP, UAP1, UBA1, UBA2,
UBA3, UBA5, UBA6, UBA7, UBAC2, UBALD1, UBALD2, UBAP1, UBAP2L, UBASH3A, UBB, UBC, UBD, UBE2A, UBE2B, UBE2D2, UBE2D3, UBE2D4, UBE2E1, UBE2E2, UBE2E3, UBE2F, UBE2F-SCLY, UBE2G1, UBE2G2,
UBE2H, UBE2I, UBE2J1, UBE2J2, UBE2K, UBE2L6, UBE2M, UBE2O, UBE2R2, UBE2S, UBE2V1, UBE2V2, UBE2W, UBE2Z, UBE3A, UBE3B, UBE3C, UBE3D, UBE4A, UBE4B, UBFD1, UBIAD1, UBL4A, UBL5, UBL7,
UBN1, UBOX5, UBP1, UBQLN1, UBQLN4, UBR1, UBR2, UBR3, UBR4, UBR5, UBR7, UBTD1, UBTD2, UBTF, UBXN1, UBXN11, UBXN2A, UBXN4, UBXN6, UBXN7, UBXN8, UCHL3, UCHL5, UCK2, UCKL1,
UCP2, UEVLD, UFD1, UFL1, UFSP1, UGCG, UGDH, UGGT1, UGGT2, UGP2, UGT2A3, UHRF2, UIMC1, ULBP3, ULK3, ULK4, UMAD1, UMODL1, UMPS, UNC119, UNC13D, UNC45A, UNC50, UNC5A, UNC5B,
UNC5C, UNC79, UNC80, UNC93B1, UNKL, UPF1, UPF2, UPF3A, UPK3BL1, UPP1, UPP2, UPRT, UQCC4, UQCC5, UQCC6, UQCR11, UQCRC1, UQCRC2, UQCRH, UQCRQ, URB1, URB2, URGCP, URGCP-MRPS24, UROD,
UROS, USB1, USE1, USF1, USF2, USH1G, USHBP1, USO1, USP10, USP11, USP12, USP15, USP16, USP18, USP20, USP22, USP24, USP25, USP27X, USP28, USP3, USP30, USP31, USP32, USP33,
USP34, USP35, USP36, USP37, USP38, USP39, USP4, USP40, USP42, USP44, USP45, USP46, USP47, USP48, USP49, USP51, USP53, USP54, USP6, USP6NL, USP7, USP8, USP9X, USPL1, UST,
UTP15, UTP18, UTP23, UTP3, UTP6, UTRN, UTS2B, UTS2R, UVRAG, UXS1, VAC14, VAMP1, VAMP4, VAMP5, VAMP7, VAMP8, VANGL1, VANGL2, VARS1, VARS2, VASP, VAT1, VAV1, VAV2, VAV3,
VCAM1, VCF1, VCF2, VCP, VCPIP1, VCPKMT, VCX, VDAC1, VDAC2, VDAC3, VDR, VEGFA, VEGFC, VENTX, VEZF1, VEZT, VGF, VGLL2, VGLL4, VHL, VIM, VIPR2, VIRMA, VKORC1, VKORC1L1,
VLDLR, VMA12, VMA22, VMAC, VMP1, VNN2, VOPP1, VPS13A, VPS13B, VPS13C, VPS13D, VPS25, VPS26B, VPS26C, VPS28, VPS29, VPS33A, VPS33B, VPS35, VPS35L, VPS36, VPS37A, VPS37B, VPS37C, VPS37D,
VPS45, VPS4A, VPS51, VPS52, VPS53, VPS54, VPS72, VPS9D1, VRK1, VRK2, VRK3, VRTN, VSIG10, VSIG10L, VSIR, VSTM4, VTA1, VTI1A, VTI1B, VWA5B2, VWA7, VWA8, VWC2, VWCE, WAC,
WAPL, WARS1, WAS, WASF2, WASF3, WASHC2A, WASHC2C, WASHC4, WASHC5, WASL, WBP1, WBP11, WBP2, WBP4, WDFY1, WDFY4, WDHD1, WDPCP, WDR1, WDR11, WDR12, WDR13, WDR18, WDR20, WDR24,
WDR25, WDR26, WDR27, WDR3, WDR31, WDR33, WDR36, WDR37, WDR38, WDR41, WDR43, WDR44, WDR45, WDR45B, WDR46, WDR47, WDR48, WDR49, WDR5, WDR53, WDR54, WDR55, WDR59, WDR5B, WDR6,
WDR62, WDR7, WDR70, WDR73, WDR74, WDR75, WDR76, WDR77, WDR81, WDR82, WDR83, WDR83OS, WDR86, WDR87, WDR88, WDR89, WDR90, WDR91, WDSUB1, WDTC1, WEE1, WFDC3, WFIKKN1, WHR1, WIPF1,
WIPI1, WIZ, WNK1, WNK2, WNT1, WNT10A, WNT2B, WNT3, WNT5B, WNT7B, WNT9A, WRAP53, WRNIP1, WSB1, WT1, WTAP, WWC1, WWC2, WWC3, WWOX, WWP1, WWP2, WWTR1, XBP1, XIAP,
XIRP1, XKR4, XKR6, XKR8, XKR9, XKRX, XPC, XPNPEP1, XPNPEP3, XPO1, XPO4, XPO5, XPO6, XPO7, XPOT, XPR1, XRCC1, XRCC2, XRCC3, XRCC4, XRCC5, XRCC6, XRN1, XRN2, XTBD1,
XXYLT1, XYLB, XYLT1, XYLT2, YAE1, YAF2, YAP1, YARS1, YARS2, YBEY, YBX1, YBX2, YBX3, YDJC, YEATS4, YES1, YIF1A, YIF1B, YIPF3, YIPF4, YIPF6, YIPF7, YJEFN3, YJU2, YJU2B,
YKT6, YME1L1, YOD1, YPEL1, YPEL2, YPEL3, YPEL4, YPEL5, YRDC, YTHDC2, YTHDF1, YTHDF2, YTHDF3, YWHAG, YWHAH, YWHAQ, YWHAZ, YY1, YY1AP1, ZACN, ZAR1L, ZBED11, ZBED3, ZBED4, ZBED5,
ZBED6, ZBED8L, ZBP1, ZBTB1, ZBTB10, ZBTB12, ZBTB14, ZBTB17, ZBTB18, ZBTB2, ZBTB20, ZBTB21, ZBTB22, ZBTB24, ZBTB25, ZBTB26, ZBTB32, ZBTB34, ZBTB35, ZBTB37, ZBTB38, ZBTB4, ZBTB40, ZBTB41, ZBTB42,
ZBTB44, ZBTB45, ZBTB46, ZBTB5, ZBTB7A, ZBTB7B, ZBTB9, ZC2HC1A, ZC2HC1C, ZC3H10, ZC3H11A, ZC3H11D, ZC3H12A, ZC3H12C, ZC3H12D, ZC3H14, ZC3H15, ZC3H18, ZC3H3, ZC3H4, ZC3H6, ZC3H7A, ZC3H7B, ZC3HAV1, ZC3HAV1L,
ZC3HC1, ZC4H2, ZCCHC12, ZCCHC17, ZCCHC2, ZCCHC24, ZCCHC4, ZCCHC7, ZCCHC8, ZCCHC9, ZCRB1, ZCWPW1, ZCWPW2, ZDBF2, ZDHHC1, ZDHHC12, ZDHHC13, ZDHHC14, ZDHHC16, ZDHHC18, ZDHHC2, ZDHHC20, ZDHHC21, ZDHHC24, ZDHHC4,
ZDHHC5, ZDHHC6, ZDHHC7, ZEB1, ZEB2, ZER1, ZFAND1, ZFAND2A, ZFAND3, ZFAND4, ZFAND5, ZFAND6, ZFAT, ZFC3H1, ZFP1, ZFP28, ZFP30, ZFP36, ZFP36L1, ZFP36L2, ZFP41, ZFP62, ZFP64, ZFP69, ZFP69B,
ZFP90, ZFP91, ZFP91-CNTF, ZFPM1, ZFPM2, ZFR, ZFTRAF1, ZFX, ZFY, ZFYVE1, ZFYVE16, ZFYVE19, ZFYVE21, ZFYVE26, ZFYVE27, ZFYVE28, ZFYVE9, ZGLP1, ZGPAT, ZHX1, ZHX1-C8orf76, ZHX2, ZHX3, ZIC2, ZIC3,
ZKSCAN1, ZKSCAN2, ZKSCAN3, ZKSCAN4, ZKSCAN5, ZKSCAN8, ZMIZ1, ZMIZ2, ZMPSTE24, ZMYM1, ZMYM2, ZMYM3, ZMYM4, ZMYM5, ZMYM6, ZMYND12, ZMYND15, ZMYND19, ZMYND8, ZNF10, ZNF100, ZNF101, ZNF106, ZNF107, ZNF121,
ZNF124, ZNF133, ZNF136, ZNF141, ZNF143, ZNF146, ZNF148, ZNF160, ZNF165, ZNF169, ZNF174, ZNF175, ZNF177, ZNF18, ZNF180, ZNF181, ZNF184, ZNF185, ZNF19, ZNF195, ZNF200, ZNF202, ZNF207, ZNF211, ZNF213,
ZNF217, ZNF219, ZNF221, ZNF223, ZNF224, ZNF225, ZNF23, ZNF230, ZNF232, ZNF236, ZNF239, ZNF24, ZNF25, ZNF250, ZNF251, ZNF263, ZNF266, ZNF267, ZNF268, ZNF274, ZNF275, ZNF276, ZNF277, ZNF280B, ZNF280C,
ZNF280D, ZNF281, ZNF282, ZNF285, ZNF286A, ZNF292, ZNF296, ZNF3, ZNF30, ZNF302, ZNF316, ZNF317, ZNF318, ZNF319, ZNF32, ZNF322, ZNF324, ZNF326, ZNF331, ZNF335, ZNF33A, ZNF33B, ZNF34, ZNF341, ZNF343,
ZNF346, ZNF35, ZNF350, ZNF354B, ZNF362, ZNF366, ZNF367, ZNF383, ZNF384, ZNF385A, ZNF391, ZNF395, ZNF397, ZNF398, ZNF404, ZNF407, ZNF408, ZNF41, ZNF410, ZNF414, ZNF420, ZNF425, ZNF432, ZNF433, ZNF436,
ZNF438, ZNF44, ZNF440, ZNF441, ZNF442, ZNF443, ZNF449, ZNF45, ZNF460, ZNF461, ZNF462, ZNF470, ZNF473, ZNF474, ZNF48, ZNF484, ZNF485, ZNF487, ZNF488, ZNF490, ZNF493, ZNF496, ZNF497, ZNF500, ZNF501,
ZNF506, ZNF507, ZNF510, ZNF511, ZNF511-PRAP1, ZNF512B, ZNF513, ZNF514, ZNF516, ZNF518A, ZNF524, ZNF527, ZNF529, ZNF532, ZNF540, ZNF541, ZNF543, ZNF544, ZNF546, ZNF547, ZNF551, ZNF552, ZNF554, ZNF555, ZNF557,
ZNF558, ZNF561, ZNF562, ZNF564, ZNF565, ZNF566, ZNF569, ZNF57, ZNF570, ZNF571, ZNF572, ZNF575, ZNF576, ZNF579, ZNF580, ZNF581, ZNF582, ZNF584, ZNF585A, ZNF585B, ZNF587B, ZNF589, ZNF592, ZNF593, ZNF594,
ZNF596, ZNF605, ZNF608, ZNF609, ZNF614, ZNF618, ZNF619, ZNF620, ZNF621, ZNF622, ZNF623, ZNF627, ZNF629, ZNF638, ZNF639, ZNF641, ZNF644, ZNF646, ZNF652, ZNF654, ZNF655, ZNF664, ZNF667, ZNF668, ZNF669,
ZNF671, ZNF672, ZNF674, ZNF680, ZNF684, ZNF687, ZNF689, ZNF692, ZNF696, ZNF697, ZNF699, ZNF7, ZNF70, ZNF700, ZNF701, ZNF706, ZNF707, ZNF708, ZNF709, ZNF710, ZNF717, ZNF721, ZNF724, ZNF732, ZNF736,
ZNF74, ZNF740, ZNF746, ZNF747, ZNF749, ZNF75A, ZNF75D, ZNF76, ZNF764, ZNF768, ZNF770, ZNF771, ZNF775, ZNF776, ZNF778, ZNF780A, ZNF780B, ZNF782, ZNF783, ZNF784, ZNF786, ZNF787, ZNF79, ZNF790, ZNF791,
ZNF792, ZNF799, ZNF800, ZNF805, ZNF808, ZNF81, ZNF813, ZNF821, ZNF827, ZNF83, ZNF830, ZNF837, ZNF839, ZNF84, ZNF841, ZNF843, ZNF850, ZNF853, ZNF862, ZNF875, ZNF878, ZNF891, ZNF92, ZNFX1, ZNHIT1,
ZNHIT2, ZNHIT3, ZNHIT6, ZNRD2, ZNRF1, ZNRF2, ZNRF3, ZP3, ZPBP2, ZRANB2, ZRANB3, ZSCAN12, ZSCAN16, ZSCAN2, ZSCAN20, ZSCAN21, ZSCAN23, ZSCAN25, ZSCAN26, ZSCAN29, ZSCAN30, ZSCAN32, ZSCAN5A, ZSCAN9, ZSWIM4,
ZSWIM5, ZSWIM6, ZSWIM7, ZW10, ZWILCH, ZWINT, ZXDA, ZXDC, ZZEF1, ZZZ3
